Organism: Homo sapiens
Source: miEAA, miRTarBase mature

microRNAs (8):
hsa-let-7b-5p hsa-miR-1-3p hsa-miR-186-5p hsa-miR-26b-5p hsa-miR-331-5p hsa-miR-3682-3p hsa-miR-4678 hsa-miR-6793-3p

microRNA set: WLS
